Organism: Danio rerio
Source: FishEnrichr library GO Biological Process GeneRIF
Set type: genes linked to the term through PubMed papers that mention both

Genes (9):
etsrp, fn1a, hmmr, itga5, jmjd6, klf2a, lrrk2, snai1b, yy1a

Gene list: cell migration involved in heart development (GO:0060973)
